Organism: Xenopus tropicalis
Source: Alliance of Genome Resources disease annotations
Evidence codes: IEA electronic annotation

Associated genes (1):
- erbb3 (erb-b2 receptor tyrosine kinase 3): implicated via orthology, IEA based on ERBB3 (Hsa)

Disease: neuronal intestinal dysplasia type A
An intestinal pseudo-obstruction that is characterized by congenital hypoplasia or aplasia of the sympathetic innervation of the intestine.
Identifier: DOID:0080679
Synonyms: NID A
Parent terms: is a intestinal pseudo-obstruction; is a Familial Visceral Neuropathy
